Disease: Luo-Agrawal neurodevelopmental syndrome
Species: Xenopus laevis
Database: Alliance of Genome Resources disease annotations
Description: A syndrome characterized by neurodevelopmental delay, hypotonia, dysmorphic features, and growth restriction with or without structural brain abnormalities that has material basis in homozygous mutation in the WSB2 gene on chromosome 12q24.
Identifier: DOID:0070700
Synonyms: WSB2-RELATED DISORDER
Parent terms: is a autosomal recessive disease; is a syndrome
Evidence codes: IEA electronic annotation

Associated genes (1):
- wsb2.L (WD repeat and SOCS box containing 2 L homeolog): implicated via orthology, IEA based on WSB2 (Hsa)
